Organism: Rattus norvegicus
Source: Gene Ontology annotations
Aspect: biological process
Evidence codes: ISO sequence orthology

Genes annotated directly (1):
- Bad (BCL2-associated agonist of cell death): involved in, ISO

GO term: positive regulation of intrinsic apoptotic signaling pathway in response to osmotic stress
Any process that activates or increases the frequency, rate or extent of intrinsic apoptotic signaling pathway in response to osmotic stress.
Identifier: GO:1902220
Synonyms: up regulation of intrinsic apoptotic signaling pathway in response to osmotic stress; up-regulation of intrinsic apoptotic signaling pathway in response to osmotic stress; upregulation of intrinsic apoptotic signaling pathway in response to osmotic stress
Parent terms: is a regulation of intrinsic apoptotic signaling pathway in response to osmotic stress; is a positive regulation of intrinsic apoptotic signaling pathway
Regulates: positively regulates intrinsic apoptotic signaling pathway in response to osmotic stress
